# LOMUSTINE

Organism: Homo sapiens
Source: DGIdb

Targets (4):
- ADK (adenosine kinase): NCI
- MGMT (O-6-methylguanine-DNA methyltransferase): CIViC, NCI
- EGFR (epidermal growth factor receptor): CIViC
- IDH1 (isocitrate dehydrogenase (NADP(+)) 1): JAX-CKB
